Organism: Schizosaccharomyces pombe
Source: Gene Ontology annotations
Aspect: molecular function
Further genes annotated only to more specific terms: 698
Evidence codes: IEA electronic annotation

Genes annotated directly: enables, IEA (216):
ago1, air1, ala1, bpb1, brr2, bud20, byr3, caf1, cbc2, cbh1, cbh2, cbp1, cce1, cdc20, cdc28, cdc6, cft1, chl1, chp1, cip1, cip2, crp79, csl4, csx1, ctf1,
cwf2, cwf23, cwf29, cwf5, cxr1, dar2, dbp10, dbp2, dbp3, dbp5, dbp6, dbp7, dbp8, dbp9, ddb1, ddx27, dfp1, dhp1, dhx29, dhx37, dis3, dri1, drs1, epr1, eri1,
esf2, exo2, fal1, fan1, fml1, gar2, gih35, has1, hca4, hrb1, hrq1, krs1, mak5, mde7, mei2, mlo3, mms1, mot2, mpe1, mrd1, mrh5, msa1, msi2, msk1, msl1,
mss116, mtl1, mtq2, mtr4, mug24, mug28, nab3, nop12, nop4, nop8, nrd1, nrs1, ntr1, nup40, nxt3, oga1, pab2, pabp, pan2, pno1, pnu1, pol1, pol5, pop7, prh1,
prp11, prp12, prp16, prp2, prp22, prp24, prp28, prp43, puf1, puf2, pxr1, rad15, rad8, rbm10, rbm17, rbm8, rct1, rei1, rev3, rex1, rex2, rex3, rex4, rik1, rmn1,
rna15, rnc1, rnh1, rnh201, rnp24, rns1, rok1, rpa12, rpb2, rpb7, rpb9, rpc11, rps1801, rps1802, rqh1, rqt2, rrp3, rrp4, rrp5, rrp6, rsd1, sap14, sap49, sap61, sap62,
sce3, scw1, seb1, sen15, sen2, sen34, set1, ski2, sla1, slm5, snu23, spb4, spo5, spo6, SPOM_SPAC222.18, SPOM_SPAC22E12.02, SPOM_SPAC25G10.01, SPOM_SPAC2C4.08, SPOM_SPAC2G11.09, SPOM_SPAC30D11.14C, SPOM_SPAC683.02C, SPOM_SPAC694.02, SPOM_SPAC824.03C, SPOM_SPBC11C11.01, SPOM_SPBC1604.16C,
SPOM_SPBC365.04C, SPOM_SPBC428.12C, SPOM_SPCC126.11C, SPOM_SPCC18.03, SPOM_SPCC1827.05C, spt6, sqs1, sqs2, srp1, srp2, ssb1, ssb2, ste13, sum3, sws2, tcg1, tfs1, tho4, tif1, tif211, tif302, tif307, tlh1, tlh2, tri1,
trm11, tsn1, uaf2, uap2, uap56, ucp12, upf3, usp101, usp102, usp103, usp107, usp109, vgl1, vip1, wbp4, yme2

GO term: nucleic acid binding
Binding to a nucleic acid.
Identifier: GO:0003676
Parent terms: is a binding
Child terms with annotated genes: transcription regulatory region nucleic acid binding (118); DNA binding (396); RNA binding (490); annealing activity (6)
